Organism: Saccharomyces cerevisiae S288C
Source: Saccharomyces Genome Database phenotype annotations

Genes whose perturbation gives this phenotype (1):
- CDC48 (AAA family ATPase CDC48): conditional, classical genetics, ~50% decrease in phosphoenolpyruvate relative to wt PMID:36761826

Phenotype: chemical compound accumulation: decreased (phosphoenolpyruvate)
Parent terms: is a chemical compound accumulation: decreased
